Organism: Rattus norvegicus
Source: miRDB v6.0
Method: targets predicted by MirTarget, scored from 50 to 100; a score above 80 is most likely real

Predicted targets, score 80 to 90 (38):
- Csmd1 (CUB and Sushi multiple domains 1)
- Vom2r18 (vomeronasal 2 receptor, 18)
- Slc20a2 (solute carrier family 20 member 2)
- Bnc1 (basonuclin zinc finger protein 1)
- Sigmar1 (sigma non-opioid intracellular receptor 1)
- Has2 (hyaluronan synthase 2)
- Slc39a12 (solute carrier family 39 member 12)
- Spns2 (SPNS lysolipid transporter 2, sphingosine-1-phosphate)
- Brix1 (biogenesis of ribosomes BRX1)
- Slc6a17 (solute carrier family 6 member 17)
- Ifi44 (interferon-induced protein 44)
- Herc4 (HECT and RLD domain containing E3 ubiquitin protein ligase 4)
- Lpgat1 (lysophosphatidylglycerol acyltransferase 1)
- Gabrb3 (gamma-aminobutyric acid type A receptor subunit beta 3)
- Nup153 (nucleoporin 153)
- Tph2 (tryptophan hydroxylase 2)
- Rab7a (RAB7A, member RAS oncogene family)
- Igsf11 (immunoglobulin superfamily, member 11)
- Perp (p53 apoptosis effector related to PMP22)
- Neurod2 (neuronal differentiation 2)
- Znrf2 (zinc and ring finger 2)
- Wsb1 (WD repeat and SOCS box-containing 1)
- Elapor2 (endosome-lysosome associated apoptosis and autophagy regulator family member 2)
- Higd1a (HIG1 hypoxia inducible domain family, member 1A)
- Zfp36l1 (zinc finger protein 36, C3H type-like 1)
- Porcn (porcupine O-acyltransferase)
- Etv5 (ETS variant transcription factor 5)
- Cdk8 (cyclin-dependent kinase 8)
- Sertm1 (serine-rich and transmembrane domain containing 1)
- Cpsf2 (cleavage and polyadenylation specific factor 2)
- Dnmt3a (DNA methyltransferase 3 alpha)
- Azin1 (antizyme inhibitor 1)
- Eif4enif1 (eukaryotic translation initiation factor 4E nuclear import factor 1)
- Wdr82 (WD repeat domain 82)
- Lrch1 (leucine rich repeats and calponin homology domain containing 1)
- Ppcdc (phosphopantothenoylcysteine decarboxylase)
- Jakmip2 (janus kinase and microtubule interacting protein 2)
- Arhgap35 (Rho GTPase activating protein 35)

Predicted targets, score 90 to 100 (31):
- Camta1 (calmodulin binding transcription activator 1)
- Ncam2 (neural cell adhesion molecule 2)
- Olig2 (oligodendrocyte transcription factor 2)
- Cntn3 (contactin 3)
- Nrxn1 (neurexin 1)
- Crebrf (CREB3 regulatory factor)
- Cacna1g (calcium voltage-gated channel subunit alpha1 G)
- Dusp7 (dual specificity phosphatase 7)
- Lamp2 (lysosome associated membrane protein 2)
- Hivep1 (HIVEP zinc finger 1)
- Pank3 (pantothenate kinase 3)
- Ecel1 (endothelin converting enzyme-like 1)
- Ppp1r12b (protein phosphatase 1, regulatory subunit 12B)
- Hnrnph1 (heterogeneous nuclear ribonucleoprotein H1)
- Mixl1 (Mix paired-like homeobox 1)
- Lrrn4cl (LRRN4 C-terminal like)
- Ano4 (anoctamin 4)
- Fech (ferrochelatase)
- Cops2 (COP9 signalosome subunit 2)
- Nmnat1 (nicotinamide nucleotide adenylyltransferase 1)
- Rpgrip1l (Rpgrip1-like)
- Rab9b (RAB9B, member RAS oncogene family)
- Cd59b (CD59b molecule)
- Rock2 (Rho-associated coiled-coil containing protein kinase 2)
- Robo2 (roundabout guidance receptor 2)
- Cdh11 (cadherin 11)
- Iars1 (isoleucyl-tRNA synthetase 1)
- Rbbp8 (RB binding protein 8, endonuclease)
- Mobp (myelin-associated oligodendrocyte basic protein)
- Itgb1bp1 (integrin subunit beta 1 binding protein 1)
- Glcci1 (glucocorticoid induced 1)

microRNA: rno-miR-297
